GO term: diamine oxidase activity
Species: Mus musculus
Database: Gene Ontology annotations
Description: Catalysis of the reaction: a diamine + H2O + O2 = a monoamine + NH4+ + H2O2.
Identifier: GO:0052597
Synonyms: diamine:oxygen oxidoreductase (deaminating) activity
Parent terms: is a oxidoreductase activity, acting on the CH-NH2 group of donors, oxygen as acceptor
Child terms with annotated genes: putrescine oxidase activity (4); histamine oxidase activity (4)
Aspect: molecular function
Evidence codes: IBA biological aspect of ancestor; ISO sequence orthology; ISS sequence or structural similarity

Genes annotated directly (4):
- Aoc1l1 (amine oxidase copper containing 1-like 1): enables, IBA; ISO
- Aoc1l2 (amine oxidase copper containing 1-like 2): enables, IBA; ISO
- Aoc1l3 (amine oxidase copper containing 1-like 3): enables, ISO
- Aoc1 (amine oxidase, copper-containing 1): enables, ISS; IBA; ISO
